Disease: alexithymia
Species: Caenorhabditis elegans
Database: Alliance of Genome Resources disease annotations
Description: An agnosia that is a deficiency in understanding, processing, or describing emotions.
Identifier: DOID:0060131
Parent terms: is a agnosia
Evidence codes: IEA electronic annotation

Associated genes (1):
- mod-5 (Transporter): implicated via orthology, IEA based on SLC6A4 (Hsa)
